Organism: Homo sapiens
Source: Probes & Drugs

Targets (6):
- BTK (Bruton tyrosine kinase): covalent
- JAK3 (Janus kinase 3): covalent
- MAP2K4 (mitogen-activated protein kinase kinase 4): covalent
- MAPK1 (mitogen-activated protein kinase 1): covalent
- MELK (maternal embryonic leucine zipper kinase): covalent
- RPS6KA3 (ribosomal protein S6 kinase A3): covalent

Compound: PD224402
